# positive regulation of endothelial cell apoptotic process (GO:2000353)

Organism: Mus musculus
Source: miEAA, GO Annotations indirect mature

microRNAs (42):
- mmu-let-7b-5p
- mmu-let-7e-5p
- mmu-miR-106b-5p
- mmu-miR-122-5p
- mmu-miR-124-3p
- mmu-miR-132-3p
- mmu-miR-15a-5p
- mmu-miR-16-5p
- mmu-miR-17-5p
- mmu-miR-181a-5p
- mmu-miR-182-5p
- mmu-miR-190a-5p
- mmu-miR-19b-3p
- mmu-miR-203-3p
- mmu-miR-20a-5p
- mmu-miR-212-3p
- mmu-miR-212-5p
- mmu-miR-21a-5p
- mmu-miR-223-3p
- mmu-miR-290a-5p
- mmu-miR-292a-5p
- mmu-miR-297a-5p
- mmu-miR-301b-3p
- mmu-miR-30e-5p
- mmu-miR-3108-5p
- mmu-miR-33-5p
- mmu-miR-337-3p
- mmu-miR-338-5p
- mmu-miR-34a-3p
- mmu-miR-376c-3p
- mmu-miR-466b-3p
- mmu-miR-466c-3p
- mmu-miR-466d-5p
- mmu-miR-466i-5p
- mmu-miR-466k
- mmu-miR-466l-5p
- mmu-miR-466p-3p
- mmu-miR-541-5p
- mmu-miR-706
- mmu-miR-758-3p
- mmu-miR-881-3p
- mmu-miR-9-5p
